# increased salivation

Organism: Mus musculus
Source: Mouse Genome Informatics, Mammalian Phenotype annotations of single-gene genotypes

greater than normal amounts of flowing saliva

Genes whose perturbation gives this phenotype (3):
- Grk5 (G protein-coupled receptor kinase 5): Grk5<tm1Rjl>/Grk5<tm1Rjl> PMID:10624964
- Pts (6-pyruvoyl-tetrahydropterin synthase): Pts<tm1Thny>/Pts<tm1Thny> PMID:12734191
- Trim21 (tripartite motif-containing 21): Trim21<tm1Hm>/Trim21<tm1Hm> PMID:33957127

Identifier: MP:0000622
Synonyms: excess salivation; hygrostomia; hypersalivation; ptyalism; sialism; sialismus
Parent terms: is a abnormal fluid regulation; is a abnormal salivary gland physiology
